Organism: Danio rerio
Source: Alliance of Genome Resources disease annotations
Evidence codes: IEA electronic annotation

Associated genes (1):
- eif2b2 (eukaryotic translation initiation factor 2B subunit beta): implicated via orthology, IEA based on EIF2B2 (Hsa)

Disease: leukoencephalopathy with vanishing white matter 2
A leukoencephalopathy with vanishing white matter that has material basis in homozygous or compound heterozygous mutation in the EIF2B2 gene on chromosome 14q24.
Identifier: DOID:0070373
Synonyms: VWM2
Parent terms: is a leukoencephalopathy with vanishing white matter
